Set: negative regulation of hormone metabolic process
Species: Homo sapiens
Database: Harmonizome dataset GO Biological Process Annotations
Description: Any process that stops, prevents, or reduces the frequency, rate or extent of the chemical reactions and pathways involving any hormone. (Gene Ontology, GO_0032351)
Link: http://amigo.geneontology.org/amigo/term/GO:0032351
Set type: biological process
Association: gene-biological process associations from curated gene annotations
Measurement: association by literature curation

Genes (9):
- AKR1C3 (aldo-keto reductase family 1 member C3)
- REST (RE1 silencing transcription factor)
- BMP5 (bone morphogenetic protein 5)
- PDE8B (phosphodiesterase 8B)
- DKK3 (dickkopf Wnt signaling pathway inhibitor 3)
- WNT4 (Wnt family member 4)
- ATP1A1 (ATPase Na+/K+ transporting subunit alpha 1)
- CACNA1A (calcium voltage-gated channel subunit alpha1 A)
- BMP2 (bone morphogenetic protein 2)
